PHGDH deficiency
Caenorhabditis elegans, Alliance of Genome Resources disease annotations

A serine deficiency that has material basis in deficiency of phosphoglycerate dehydrogenase which results in a disruption of L-serine biosynthesis.

Identifier: DOID:0050722
Synonyms: PHGDHD; phosphoglycerate dehydrogenase deficiency
Parent terms: is a serine deficiency; is a microcephaly; is a visual epilepsy; is a carbohydrate metabolic disorder; is a Psychomotor Disorders
Evidence codes: IEA electronic annotation

Associated genes (1):
- phdh-1 (D-3-phosphoglycerate dehydrogenase): implicated via orthology, IEA based on PHGDH (Hsa), Phgdh (Dme)
